Organism: Arabidopsis thaliana
Source: Plant Cistrome DAP-seq (O'Malley et al. 2016)
Assay: DAP-seq on native, methylated leaf genomic DNA
Peaks: 362
Target rule: peak summit from 1,000 bp upstream to 200 bp downstream of the gene start

Genes with a peak near their start (122):
AT5G64541, AT5G18710, ORC2, AHP2, AT1G23300, AT2G01023, ORC3, ACR7, AT4G12917, RECQI1, AT4G18740, CLE40, AT2G04020, AT5G18700, AT2G21850, AT3G32130, AT4G26055, AT3G43880, COP9, AT5G04780, ABCG7, AT4G35985, WAKL1, AGL90, IMPA-8,
AT2G24970, PSAE-2, AT4G35987, LHCB6, AT2G20250, MCM2, AGL75, AT5G52950, AT4G05136, GH9B6, ETG1, AT5G24206, FTA, MCM3, ZIFL2, AT4G19510, AT5G37940, AT5G26830, DOT4, AT1G03070, AT1G32375, AT2G24617, AT3G09670, STP7, AT5G03050,
MBF1C, AT1G15825, AT5G52960, AT4G12640, CHX17, PSF1, PTEN1, AGD7, AT1G15830, AT5G39390, AT5G18950, AT5G07800, EMB3141, MCM9, EMB2813, AT1G44820, AT1G44050, PP2AA3, KOM, AT5G18740, AT1G29630, ORC1A, HTA9, MSH6, AT5G16680,
AT3G47580, AT5G27230, TAF5, MSH7, AT5G45580, RBR1, MIR405d, AT1G19880, AT4G25550, SNI1, JKD, FANCM, TIL1, AT3G23740, AT2G34800, MCM8, LCR40, AT4G08800, AT3G08740, AT1G56230, AT3G12290, AT4G10080, ORC1B, MSH3, MUB5,
MIR405b, MSI2, FRS12, AT4G06536, COBL11, AT2G20110, AT5G18720, PIPK10, AT1G55546, AT5G38930, AT3G29300, LNO1, AT2G30550, AT1G31760, AT1G73940, MCM5, AT5G43530, AT4G02055, AT1G21960, AT4G14120, EMB2786, ADT6

Regulon: DEL1 binding targets
Family: E2FDP
Product: DP-E2F-like 1
GEO sample: GSM1925280
